Organism: Mus musculus (genes given as human orthologs)
Source: Harmonizome dataset Allen Brain Atlas Adult Mouse Brain Tissue Gene Expression Profiles
Set type: tissue
Association: gene-tissue associations by differential expression of gene across tissues
Measurement: gene expression by in situ hybridization

High expression (537):
PARD3, SMAD4, ZSWIM6, SLC41A1, RPS6KA5, ITGA5, RASGRP2, ACVRL1, STK26, GCNT2, TPST1, ACVR1C, TACR1, GPR155, KCNK2, PPP2R2A, JCAD, TBC1D8, SYNDIG1L, B3GNT2, RASD2, PPP1CA, P4HA1, MBNL2, ARG2,
SHB, ABLIM2, DACH1, BAG5, ACY1, SMPD3, CHMP1B, BCR, ST8SIA3, CYLD, ADORA2A, ACTN1, SUN2, RIC8B, ELMOD1, COCH, CDHR3, SH2D5, SPEG, DGKI, AFF3, CD4, RARB, STRN, KCNA4,
PPP1R1B, GPR6, TESC, GNAL, SRM, GPR146, SPOCK3, GSG1L, KAZN, SLC35E1, LPL, GNB5, CBR3, RPS6KA4, TSEN34, VRK1, PMEPA1, GRIPAP1, LZTS3, PDPK1, SERPINA9, INF2, DGKB, CDC42EP3, LINGO3,
ADCY5, BCL11B, HMBS, IVNS1ABP, KCNJ2, GPRIN3, ATP5MF-PTCD1, MME, DRD2, PDE7B, FHIP2B, ELAPOR1, AKAP1, PRKAR2B, ASIC4, SOX8, LDLRAD4, TRAIP, PPP1R9A, FAM171A1, SUMO3, C3orf70, TNFRSF8, PDE10A, MLLT10,
PHACTR1, HPCA, AP1S1, RGS20, OR11L1, WDR4, RYR1, CIPC, CHRM4, PPP3CA, NAA40, TMEM88, SH3RF2, DRD1, RGS2, LRRK2, PLS1, ATP2B1, GPR88, HTR1B, CACNG4, ZNF180, SCN4B, TOMM70, KDM3A,
FBXL16, ARHGEF9, RASGEF1B, CAP1, FAM111A, KIAA0232, PCP4, CACNA2D3, DLX6, CPNE5, PPP1R7, FRMD8, MCHR1, THSD7A, DDOST, SCMH1, CACNB1, RGS9, GPR158, OSBPL8, FOXO1, CDK19, INSYN1, TEX47, LPCAT4,
SORCS2, NGEF, RBFOX1, GNG7, PTPN5, MICU1, CLIP4, PPP1R16B, GRID1, OR8I2, IPPK, MN1, REM2, CEBPD, SLC2A13, CNOT7, RNF103, PLCL2, TENT2, RGS7BP, CCDC12, CNST, FAM110B, SORBS1, FCHO1,
CLRN1, MYH10, ARL4D, SPATA2L, NFS1, ACTL6B, KCNIP2, DLGAP3, PIGW, POU3F4, CUZD1, MARK2, MYT1L, TDRP, ITGA9, CALN1, EGR4, CD47, SYT14, UPK3B, SLK, KCTD11, PENK, TTLL11, SERPINE2,
OGA, SEMA5B, DLG4, H1-2, SYTL5, ZAN, YPEL2, FAR1, DRD5, DOCK4, NETO2, DOLPP1, NRG2, KREMEN1, NECAB2, PRKCB, CHTF8, KCNS2, SCUBE3, MYO1B, PHYHIP, PPP6R1, PRADC1, SPRY2, RPS6KA3,
TMOD1, USP28, WDR17, PTTG1IP, NUP93, SLC35F3, C10orf90, PPP4R4, RASGEF1A, C11orf87, RHOBTB2, TMEM263, SPRED1, OTOP1, GPR139, SMG5, GPR83, CYB5A, CHST11, AREL1, MSL1, KLHL2, AMZ1, FGF14, NETO1,
RCE1, TREM2, GABRD, CA12, AP1AR, LAMC1, TRIM35, GTF3C1, TCTN3, CA11, ANK3, AFG1L, ZNHIT2, SERINC4, METTL9, LRRTM3, ZNF471, QTGAL, RGS4, DHX32, MEIS2, OR5J2, CRYBG3, CCNG2, TIAM2,
DZIP1L, GLCCI1, CLVS1, CTNNA1, ARF3, TRERF1, ABI2, OTULINL, CACNB2, FLRT3, ROBO2, TLE1, TLNRD1, SLC35D3, ZNF280C, SLC25A27, CHST15, SOWAHA, PDZD8, ZNF385B, FCGBP, SYNPO, ASH1L, PDE3A, CRISP1,
SMARCD3, PCDHGA10, GPD1, RAB3D, MLF2, PLEKHA5, MCTP1, CNR1, SERTAD4, ATF6, DGKH, TRIM50, PLD4, EML5, KLF9, PTPMT1, ID4, SAMD12, PIK3C2B, E2F3, CSNK1G1, MAN2B1, ASPHD2, ZDHHC14, ZNRF1,
TAC1, IL1RAPL2, WNT2, CACNA1H, ARL5C, EZH2, KLK9, NDFIP2, FAT3, SCRN1, GTF2A1, MAN1A1, CORO1B, FCER2, MTERF1, RAD18, PPP1R35, ARPP19, LTV1, CTCF, TRIM9, SLC10A2, MAPK1, ANKS1B, PCMTD1,
CCDC187, GUCY1A1, ZBTB14, PRRT4, GPANK1, PPP1R2, ARHGAP19, PLPPR4, PLD3, ARPC2, ACKR3, DGAT2, TTYH1, PCDHB12, TRIQK, MBD2, ARPP21, FBXL3, KCNQ5, ECE1, GRIK5, TXNDC2, RRAGD, KCNT1, MRTFB,
CEP63, ATP2B2, ADGRB3, ADCK1, C18ORF21, HEXB, SH3GL3, DSTYK, SYT12, THRA, ACTG2, ZNF76, ME2, GAS2L3, RAPGEF2, PRKCE, UNC79, BAIAP2, ORMDL2, CAMK2B, NPAS2, SNW1, IFNK, PJA2, GDNF,
TET1, GRINA, SLC4A4, PDYN, CCNA2, PRKCI, GDF1, ZNF416, NANOS1, LRP6, KPTN, TLE4, LRRC10B, PPP3R1, CHST1, DPY19L3, ZBTB17, CYP4A11, SRSF7, SMARCC1, STK32C, REC114, DLGAP2, MERTK, SELENOW,
DUSP19, ZNF524, TFCP2L1, RUNDC1, ALCAM, TCP11X2, KAT2A, SMARCA1, EFNA1, MLLT6, NEXN, RGS11, MED13, ITGB1BP1, PPP2R5D, OR51T1, METTL13, CENPB, HS6ST3, DOCK3, CCND2, QRICH1, GNAO1, INS, USP48,
LRRC7, MAD2L1BP, CKM, PARD3B, TMBIM4, R3HDM4, GABRG3, SKP2, TMED7, RTKN, ATG16L1, XRN2, CDK17, MRPS33, CLSPN, CACNG1, TLK1, RNASEL, HIRIP3, TNFAIP6, GBA2, POLR1H, OR56A3, S100PBP, CELA2A,
PLXNA2, CHMP3, PEX16, SLC6A16, DPF1, SLC68A1, PCDHGA11, MAN2A1, TMEM54, TRMT61A, NDRG4, CDC37, SLC17A8, GNB4, HACD2, ADD1, TAF1A, DHX35, CCM2, FOXO3, ZBED3, CYP46A1, TTC8, HNRNPM, CWC22,
SMIM14, AKT2, OR6B1, RBM7, AHRR, PBX3, H2BC17, PAPOLB, SLMAP, SNX25, SPACA9, CARD11, PRSS12, CEP126, TOMM20, GAD1, UPF3B, SPATS1, TFEB, EPHA2, LZTS1, KCNJ4, ZFYVE21, KCNMB3, SBF2,
RGS8, SLC6A6, MELK, SF3B5, CPPED1, GABRA4, CDC14B, SMPDL3B, LOXL4, PPP1R1A, SHANK3, CDK8

Low expression (368):
NEK8, VSIG10, ZNF14, PKD2L1, ZCRB1, SLC23A3, GRAP, ZNF286A, LYRM1, SPZ1, AQP9, ADCYAP1, TMEM145, ZBTB41, SYP, SLC2A4, GJB5, HHAT, LGALS3BP, FAIM2, NIPAL1, TTC38, STMN2, TMIGD1, OLFM1,
SPECC1, NSUN4, KNDC1, ABCC6, PAX9, RELB, AP5B1, MAP3K20, BIN1, ARID5B, IL1R2, KLHDC2, TINAGL1, MYB, TXLNG, PEA15, PJVK, MARCHF1, ARL14, SKIDA1, ATP13A2, STRIP1, PAK1, ALDH9A1, PGGHG,
HECTD2, TMED6, CCDC171, RIOK1, TAS2R60, ICMT, RERE, TADA2A, WDR77, HERC3, CSDC2, DPT, MUSTN1, DNAJC5G, SPARCL1, ACRV1, MAST2, TESPA1, TRMT11, GBA1, RTEL1, SYT13, PGAP4, TUBD1, PILRB,
PUDP, IFT81, SLC13A3, KBTBD12, BEX3, EPHB3, PLA2G12A, STXBP1, SNX4, PCDHAC1, TMEM181, PODXL2, DTX1, YPEL4, PNMA3, CHPT1, HCK, PLA2G2D, HERPUD1, ENSA, ARHGAP6, TSPAN6, PRSS45P, BTBD3, CCDC136,
SMC1B, IL17RC, UTF1, ZNF790, CENPU, DISP2, GPC4, B3GALT4, ITGA6, TCAF2, LAPTM4A, TCEA3, TBC1D25, PLG, ADCY8, WBP2NL, SIGLEC9, VAMP1, SUSD4, RPUSD4, GATA4, PLCH1, STMN3, KLHL34, SLC51A,
SLC15A3, ERAS, LASP1, SMOC1, B3GALNT2, CDH3, ZNF559-ZNF177, VAV1, AMPH, SLCO1B3, TTC4, USP8, POLD4, SLC5A8, KCNE3, RAN, SLC22A2, CCDC177, NECTIN1, ZBTB24, PCBP4, GPATCH2, TNFRSF21, GALM, ARHGEF1,
PITPNM1, MAST1, DNAJC6, PTH, NDRG3, FOLR2, CD34, ATOSB, METTL18, GPX2, LSAMP, ODF2, GDAP1L1, TMEM59L, SHC1, BPIFA3, STX18, BEND6, MORF4L1, STAT3, TRAF5, RHPN1, TMX1, NICN1, FAU,
DNAH11, ADPRH, SLC39A12, HAL, ZNF24, APMAP, TTLL5, NAALADL2, TFRC, POU2AF3, FAM217B, SEPTIN3, FANCC, SNAP91, CNRIP1, CRBN, PSTPIP1, CLYBL, RCN2, VWA5B2, UBE2N, NMU, PEPD, ARHGEF26, EDEM1,
PRMT7, BAIAP2L1, EMC6, FAM161A, AOC3, TRMT1L, RPS7, UTP3, ATP6V1A, DYNC1I1, NR2E3, LEO1, RC3H1, MMAA, CTTN, GHSR, NDUFA1, KIF1A, SLC9B2, LIG3, CLCC1, MTM1, CMC2, TYK2, ARRB2,
PIGG, SFN, DVL3, ANKRD9, NCAPH2, FLNB, TAFAZZIN, PSMC2, SLC4A8, GJB6, PRKG2, CTF1, TMED4, DDX55, STIP1, OVCH2, ENDOG, TBCB, ZBTB40, SULT1C3, RNF130, CSRP3, KATNBL1, CD200, TIE1,
PCBD2, SEZ6L, EIF1B, RNASEH1, CDC7, CAMK2D, SLC61A1, MCM9, ANKRD13D, DPYSL2, COX16, HOXB6, NLRP3, METTL26, B3GNT5, PRKRA, WNT4, PGBDF, AIFM3, WDFY3, STPG4, PSMB4, GJA8, ARHGAP35, CEP170B,
NPDC1, CETN3, SLC27A4, SLBP, AGBL1, MANBA, PPEF2, MPI, BIK, TAGLN3, CYP2C18, CHST6, CASP9, TPRKB, CCNE2, FH, SLC44A4, VPS35L, PUS10, CEBPG, KIAA0513, LAMP1, FUNDC1, ATP5IF1, NAA80,
ARHGAP12, ACADL, PAK4, ARMH1, CCT4, MFSD6, TRMU, EPS8L3, UAP1L1, ABLIM1, GYS1, CEPT1, EIF4G3, LRP8, HPSE2, CCDC182, NAP1L5, TCEA2, SPEF2, TMEM266, EMB, CYYR1, MCCC1, BCL6, EDEM2,
PRSS42P, HDHD2, CYP2E1, CLASP1, KAT5, NUDT4, CTIF, SCAMP4, TLCD3B, GZMK, HTRA2, LZTFL1, PALS1, C1QB, KCNE4, TRIM3, TYMP, ZNF175, SPOPL, BRI3BP, ZBTB7B, ATG7, KCNIP1, PRKAR1A, COPE,
GDF11, ZC3HAV1, COLEC11, B4GALT5, FADS2, FTH1, LETMD1, CLN3, SLC29A4, RPN1, KCNC2, ANKRD22, DNAH7, CDS1, TEAD1, NDUFA12, TUBA3E, TREML2

Set: intermediate stratum of Str
